Organism: Bos taurus
Source: Gene Ontology annotations
Aspect: molecular function
Evidence codes: IBA biological aspect of ancestor; IEA electronic annotation; ISS sequence or structural similarity

Genes annotated directly (3):
- SLC37A4 (solute carrier family 37 member 4): enables, IBA
- SLC37A2 (solute carrier family 37 member 2): enables, IEA; ISS; IBA
- SLC37A1 (solute carrier family 37 member 1): enables, IEA

GO term: glucose 6-phosphate:phosphate antiporter activity
Enables the transfer of a solute or solutes from one side of a membrane to the other according to the reaction: glucose 6-phosphate(out) + phosphate(in) = glucose 6-phosphate(in) + phosphate(out).
Identifier: GO:0061513
Synonyms: glucose 6-phosphate:inorganic phosphate antiporter activity
Parent terms: is a glucose-6-phosphate transmembrane transporter activity; is a hexose-phosphate:phosphate antiporter activity
